microRNA set: CUGUGGG
Species: Mus musculus
Database: miEAA, miRBase Seed family mature

microRNAs (2):
- mmu-miR-12194-3p
- mmu-miR-7682-3p
